T cell, Undefined, T-cell Lymphoma
Homo sapiens, CellMarker 2.0

Cell Ontology: CL:0000084
Papers: Leu-22 (L60). A more sensitive marker than UCHL1 for peripheral T-cell lymphomas, particularly large-cell types. American journal of clinical pathology 1991 (PMID 1827236) | Methods in pathology. Identification of T-cell lymphomas in paraffin-embedded tissues using polyclonal anti-CD3 antibody: comparison with frozen section immunophenotyping and genotypic analysis. Modern pathology : an official journal of the United States and Canadian Academy 1991 (PMID 1829834)
Tissue: Undefined
Condition: T-cell Lymphoma

Marker genes (3):
- CD3: experiment (PMID 1829834)
- CD45RO: experiment (PMID 1827236)
- SPN (sialophorin): reported as CD43; experiment (PMID 1827236)
